# type B pancreatic cell development

Organism: Danio rerio
Source: ZFIN single-gene phenotypes, by affected structure or process
Aspect: biological process

The process whose specific outcome is the progression of a type B pancreatic cell over time, from its formation to the mature structure. A type B pancreatic cell is a cell located towards center of the islets of Langerhans that secretes insulin.

Genes whose perturbation gives this phenotype (3):
- hnf1ba (HNF1 homeobox Ba): (disrupted) hnf1ba<s430/s430>; jh1Tg ZDB-PUB-130708-26
- lama1 (laminin subunit alpha 1): (disrupted) jh1Tg + MO2-lama1 ZDB-PUB-210207-6
- dachb (dachshund b): (disrupted) AB + MO2-dachb + MO4-tp53 ZDB-PUB-210116-9

Identifier: GO:0003323
Synonyms: pancreatic B cell development; pancreatic beta cell development
Parent terms: is a epithelial cell development; part of type B pancreatic cell differentiation
